Relations of Homo sapiens NUDT7 in curated interaction databases, through Pathway Commons

NUDT7 interacts with CUL1 (IntAct/BioGRID) [PMID 21145461]; PEX5 (BioGRID) [PMID 20178365].